Disease: Dissecting Abdominal Aortic Aneurysm
Species: Homo sapiens
Database: DisGeNET, all sources
UMLS: C0302465
Class: Disease or Syndrome

Score below 0.1, mostly text-mined (7):
AGT ANGPT2 APOE VPS51 IL10 SLC5A2 VDR
